# spermatogenic failure 81

Organism: Mus musculus
Source: Alliance of Genome Resources disease annotations
Evidence codes: IEA electronic annotation

A spermatogenic failure characterized by oligoasthenoteratozoospermia with acrosomal hypoplasia and detachment of the acrosome from the sperm head that has material basis in homozygous or compound heterozygous mutation in the TEKT3 gene on chromosome 17p12.

Associated genes (1):
- Tekt3 (tektin 3): implicated via orthology, IEA based on TEKT3 (Hsa)

Identifier: DOID:0070580
Synonyms: SPGF81
Parent terms: is a autosomal recessive disease; is a spermatogenic failure
